Organism: Arabidopsis thaliana
Source: Gene Ontology annotations
Aspect: biological process
Evidence codes: EXP inferred from experiment; IBA biological aspect of ancestor; IEA electronic annotation; IMP mutant phenotype; NAS non-traceable author statement

Genes annotated directly (15):
- AT1G79090 (topoisomerase II-associated protein): acts upstream of or within, IMP PMID:25603932 | involved in, NAS PMID:23221597; IEA; IBA
- AT3G22270 (Topoisomerase II-associated protein PAT1): involved in, NAS PMID:23221597; IEA; IBA
- AT4G14990 (Topoisomerase II-associated protein PAT1): involved in, EXP PMID:23221597; NAS PMID:23221597; IEA; IBA
- DCP1 (decapping 1): involved in, IEA
- DCP2 (decapping 2): involved in, IEA; IBA
- emb1644 (Small nuclear ribonucleoprotein family protein): involved in, EXP PMID:23221597; NAS PMID:23221597
- EMB2816 (Small nuclear ribonucleoprotein family protein): involved in, EXP PMID:23221597; NAS PMID:23221597
- LSM1A (Small nuclear ribonucleoprotein family protein): involved in, EXP PMID:23221597; NAS PMID:23221597; IBA
- LSM1B (Small nuclear ribonucleoprotein family protein): involved in, NAS PMID:23221597; IBA
- LSM2 (Small nuclear ribonucleoprotein family protein): involved in, EXP PMID:23221597; NAS PMID:23221597
- LSM3A (Small nuclear ribonucleoprotein family protein): involved in, NAS PMID:23221597
- LSM3B (Small nuclear ribonucleoprotein family protein): involved in, EXP PMID:23221597; NAS PMID:23221597
- LSM6A (Small nuclear ribonucleoprotein family protein): involved in, NAS PMID:23221597
- LSM6B (Small nuclear ribonucleoprotein family protein): involved in, EXP PMID:23221597; NAS PMID:23221597
- SAD1 (Small nuclear ribonucleoprotein family protein): involved in, EXP PMID:23221597; NAS PMID:23221597

Complexes and other annotated entities (24):
- LSM1-7-PAT1 complex, variant LSM1A-LSM3B-LSM6A-PAT1: involved in, NAS PMID:23221597
- LSM1-7-PAT1 complex, variant LSM1B-LSM3B-LSM6A-PAT1H1: involved in, NAS PMID:23221597
- LSM1-7-PAT1 complex, variant LSM1B-LSM3A-LSM6A-PAT1H2: involved in, NAS PMID:23221597
- LSM1-7-PAT1 complex, variant LSM1A-LSM3A-LSM6B-PAT1H1: involved in, NAS PMID:23221597
- LSM1-7-PAT1 complex, variant LSM1B-LSM3A-LSM6A-PAT1: involved in, NAS PMID:23221597
- LSM1-7-PAT1 complex, variant LSM1A-LSM3A-LSM6B-PAT1: involved in, NAS PMID:23221597
- LSM1-7-PAT1 complex, variant LSM1B-LSM3B-LSM6B-PAT1H2: involved in, NAS PMID:23221597
- LSM1-7-PAT1 complex, variant LSM1B-LSM3A-LSM6B-PAT1H2: involved in, NAS PMID:23221597
- LSM1-7-PAT1 complex, variant LSM1A-LSM3B-LSM6A-PAT1H1: involved in, NAS PMID:23221597
- LSM1-7-PAT1 complex, variant LSM1A-LSM3A-LSM6A-PAT1H2: involved in, NAS PMID:23221597
- LSM1-7-PAT1 complex, variant LSM1B-LSM3B-LSM6B-PAT1: involved in, NAS PMID:23221597
- LSM1-7-PAT1 complex, variant LSM1B-LSM3B-LSM6A-PAT1: involved in, NAS PMID:23221597
- LSM1-7-PAT1 complex, variant LSM1A-LSM3A-LSM6B-PAT1H2: involved in, NAS PMID:23221597
- LSM1-7-PAT1 complex, variant LSM1A-LSM3A-LSM6A-PAT1: involved in, NAS PMID:23221597
- LSM1-7-PAT1 complex, variant LSM1A-LSM3A-LSM6A-PAT1H1: involved in, NAS PMID:23221597
- LSM1-7-PAT1 complex, variant LSM1A-LSM3B-LSM6B-PAT1H1: involved in, NAS PMID:23221597
- LSM1-7-PAT1 complex, variant LSM1B-LSM3B-LSM6A-PAT1H2: involved in, NAS PMID:23221597
- LSM1-7-PAT1 complex, variant LSM1B-LSM3A-LSM6A-PAT1H1: involved in, NAS PMID:23221597
- LSM1-7-PAT1 complex, variant LSM1A-LSM3B-LSM6B-PAT1H2: involved in, EXP PMID:23221597
- LSM1-7-PAT1 complex, variant LSM1B-LSM3A-LSM6B-PAT1H1: involved in, NAS PMID:23221597
- LSM1-7-PAT1 complex, variant LSM1B-LSM3A-LSM6B-PAT1: involved in, NAS PMID:23221597
- LSM1-7-PAT1 complex, variant LSM1A-LSM3B-LSM6A-PAT1H2: involved in, NAS PMID:23221597
- LSM1-7-PAT1 complex, variant LSM1A-LSM3B-LSM6B-PAT1: involved in, NAS PMID:23221597
- LSM1-7-PAT1 complex, variant LSM1B-LSM3B-LSM6B-PAT1H1: involved in, NAS PMID:23221597

GO term: deadenylation-dependent decapping of nuclear-transcribed mRNA
Cleavage of the 5'-cap of a nuclear mRNA triggered by shortening of the poly(A) tail to below a minimum functional length.
Identifier: GO:0000290
Synonyms: deadenylation-dependent decapping of nuclear mRNA; deadenylylation-dependent decapping
Parent terms: is a nuclear-transcribed mRNA catabolic process; is a mRNA methylguanosine-cap decapping; part of nuclear-transcribed mRNA catabolic process, deadenylation-dependent decay
